Organism: Macaca mulatta
Source: Gene Ontology annotations
Aspect: biological process
Evidence codes: IEA electronic annotation

Genes annotated directly (1):
- KDM1A (lysine demethylase 1A): involved in, IEA

GO term: regulation of primitive erythrocyte differentiation
Any process that modulates the rate, frequency, or extent of primitive erythrocyte differentiation. Primitive erythrocyte differentiation occurs as part of the process of primitive hemopoiesis.
Identifier: GO:0010725
Synonyms: regulation of primitive erythropoeisis; regulation of primitive RBC differentiation; regulation of primitive red blood cell differentiation
Parent terms: is a regulation of erythrocyte differentiation
Regulates: regulates primitive erythrocyte differentiation
